Organism: Xenopus laevis
Source: Alliance of Genome Resources disease annotations
Evidence codes: IEA electronic annotation

Associated genes (2):
- vdr.S (vitamin D receptor S homeolog): implicated via orthology, IEA based on VDR (Hsa)
- vdr.L (vitamin D receptor L homeolog): implicated via orthology, IEA based on VDR (Hsa)

Disease: vitamin D-dependent rickets type 2A
A vitamin D-dependent rickets that is characterized by abnormally high levels of calcitriol and that has material basis in mutation in the gene encoding the vitamin D receptor (VDR) on chromosome 12q.
Identifier: DOID:0080884
Synonyms: generalized resistance to 1,25-dihydroxyvitamin D; HVDRR; hypocalcemic vitamin D-resistant rickets; PDDR IIA; Pseudovitamin D-Deficiency, Type IIA; rickets-alopecia syndrome
Parent terms: is a autosomal recessive disease; is a vitamin D-dependent rickets
